Phenotype: Self-healing squamous epithelioma
Species: Homo sapiens
Database: Human Phenotype Ontology gene annotations
Description: A type of skin tumor that initially presents as a reddish macule and subsequently becomes papular, enlarged, ulcerated and ultimately heals leaving pitted scars.
Identifier: HP:0034720
Parent terms: is a Neoplasm of the skin

Genes with this phenotype in their diseases (1):
- TGFBR1 (transforming growth factor beta receptor 1): multiple self-healing squamous epithelioma (OMIM:132800, 18/18)

Genes in whose patients this phenotype was looked for and not seen (1):
- TGFBR1 : Loeys-Dietz syndrome 1 (OMIM:609192, 0/7)
